m2 part of nucleus parabrachialis pigmentosus
Mus musculus (genes given as human orthologs), Harmonizome dataset Allen Brain Atlas Adult Mouse Brain Tissue Gene Expression Profiles

Set type: tissue
Association: gene-tissue associations by differential expression of gene across tissues
Measurement: gene expression by in situ hybridization

High expression (744):
PTGER4, NTF3, SLC46A2, LCLAT1, COXFA4L3, OR4D5, PTPRU, RMDN2, HOXB2, VIPR2, AKR1B1, ALDH1A1, CHCHD1, ATP6V1G1, APBA1, GHR, SIRT4, SLC6A3, GNAT2, KBTBD2, CCDC89, NTSR1, OR4Q3, GLB1, FOXA1,
TMEM62, QPRT, SDC2, SLC10A4, WDR11, CCDC71L, TADA2B, SHCBP1, PLB1, TACR3, MCTS1, DHPS, RNF135, DDX3X, LRRFIP1, CDC6, DBX1, IL36B, TEDDM1, VCL, BPNT1, TBC1D4, BARD1, MCEMP1, TRIP11,
HDAC11, SACK1D, HGD, LRRC3B, C19orf53, MMP23B, SDAD1, FEM1B, FTH1, CHRNA1, LPCAT1, CCDC138, IFIT1, VPS51, SUFU, SGCZ, BBS5, DENND3, DNTT, SYCE3, EN1, IGF2R, TPD52, RGN, PAX7,
CCDC158, ST6GAL2, SLC18A2, MBD5, SWSAP1, GLYCTK, ZMPSTE24, FAF2, ATG2A, EBPL, CHRNB3, PBDC1, KCND3, REG3A, CMBL, GASK1A, CYTH1, CHAF1A, CAND2, TTC5, STAT6, ZNF180, PPM1N, DCP1B, DCAF11,
CHRNA5, UGT3A1, OR52H1, CHAF1B, HAUS2, NTN1, SLC39A4, CISH, RAI14, A1BG, GOLGA7, TEX35, ITIH1, CPNE1, EIF2B3, MAP9, CNTNAP4, ANKRD34A, GCH1, VPS52, CEPT1, MAPK1IP1L, PAPPA, SLC25A13, DENND2C,
CEP170, MYRF, IBA57, G6PC3, ODF4, DNA2, CDS2, WDR25, ALX1, PCDHGA2, PRR5L, MTX2, FDFT1, SEZ6L, PLIN3, USPL1, MCM8, KANK4, ZNF628, CEBPG, PARM1, CFAP97, AGK, NSUN6, SCRG1,
RIT1, SMTNL2, ACTN2, LIN28B, MROH7, MOSPD2, SGCD, USP9X, ACACA, ANKRD34B, DNAJC25, CWF19L2, SLC1A4, SCN7A, BCL2, SERPINA11, FMNL3, SMPX, AIDA, SPATA32, COLGALT2, FBXO28, DLGAP5, IFNK, PRSS50,
TRPC6, IFI16, SPA17, CLYBL, BRCA2, SEMA6D, RAD51C, UQCRFS1, ALPK3, C2CD4C, MAP2K4, DAPK3, EIF4G3, SLC35F4, SERPINI2, NAGS, GALC, POM121L2, MED19, GGCT, FZD2, ZNF658, CRYBG2, MFSD2B, HACD1,
SAG, COMMD2, EEF1E1, CADPS2, CLRN3, DLK1, EPHB2, TIMCC, CD70, NOL7, NT5E, CASK, SPRTN, NDUFAF2, PLPP5, PLXNB3, CTNNA3, BMPR2, WNT5A, DNMT3B, CPXM1, CASP9, DNMBP, SLC49A4, NRARP,
CASP16P, LEP, DDC, SAT2, HGH1, RHOJ, SMARCA1, CCDC8, STAT2, ZNF551, MSMO1, TFAP2D, HOXD8, ABRA, SLC9B2, HIPK4, CHCHD4, GARNL3, SLC39A7, ANKRD11, RPP40, CARMIL3, CTNNA1, FIBIN, EPM2A,
GUCY2C, TSKU, PHYKPL, HELQ, RIT2, PCDHA2, CMKLR1, RHOA, MISO1, ARL6IP1, LPAR1, AURKA, SEPTIN3, SGO2, CCDC6, IDI1, INSIG1, RASA1, VSTM4, TARM1, LRRC55, SLC38A10, GARIN5A, NYX, DCC,
LRRN4CL, RIGI, RNMT, SRP14, BNIPL, ROPN1L, DYNLT5, RET, COL19A1, ZNF395, ATRIP, HSPA13, PGM1, SLC35G2, FAM184A, CD180, CD69, GP9, MSH3, RRAGB, CHRM5, ABCG8, KLHL1, KCNG3, PRSS56,
RCN2, HIP1R, ANKRD13D, SLC17A8, FAM174C, RPL35, MBOAT1, ARID4B, SLC6A4, MPZL3, TMC1, DAZAP2, RRAGA, VASH2, SDF4, OR11H6, TNN, NPRL3, PTCRA, VIT, ALDH3B1, EN2, RTN4IP1, RBMS3, PALMD,
EBI3, TWIST2, SYT17, SENP1, RNF34, CST3, PRDX2, SLC25A29, CRYBA2, TNFRSF10A, ERI1, XRCC3, TAS2R16, INO80C, BCL2L1, KCNH8, SHCBP1L, USF2, LTBP1, SCN9A, BEND3, CYS1, PTPN14, PNOC, AQP8,
SERTAD4, CDCA3, ISL2, SPTSSA, ZNF91, PCDH9, IDH1, KLF6, PDE8A, KCTD21, CTBP1, KCNIP4, RAB29, SEC24A, CREBZF, APOB, MOSPD3, SELP, PANX1, TFPI, CABP4, NRIP2, KDM2A, MCRIP1, UTP14C,
CHRDL1, GHSR, OMP, PATZ1, LRRC69, LIX1, FAM50A, SLC25A51, LANCL3, IGSF10, MUC6, USP18, WASF3, TAOK2, ITK, SAP130, PDILT, TMEM127, MRPL34, ACOX1, RSPH3, IDO1, PPP4C, SREBF2, CAST,
NEIL1, TEX36, SLC25A42, RPL26, TMPRSS12, CIMAP1D, DHX34, MGAM, HDHD3, ARID1B, ERMARD, PUF60, EPCAM, NUP98, SELPLG, FAH, AK3, PRKX, DISP1, MICU3, HINT2, SPEN, CHD5, RPL37A, CDYL2,
PMEL, SSC5D, CSRP3, MAGEE1, TEKTL1, TSSK4, P4HTM, RCAN3, CHCHD5, RCAN2, N4BP3, SLCO3A1, KLHL18, TM4SF20, LPL, EPHA3, SOX8, SPG11, ACP6, CDH13, ZNF618, RSBN1, XIAP, HMCN1, PTPN11,
HPSE2, EIF3L, COL11A1, GLRA3, CCT4, SLITRK4, TM9SF4, TEX11, MAD1L1, PIK3CG, RFXANK, FBXO25, KLRG1, ONECUT1, IL2RG, PICK1, NOXRED1, HDGFL3, NUP133, OTX1, COPS6, MAST2, PNKP, LRRC18, VEPH1,
TNFRSF14, IFNLR1, UAP1L1, NRSN2, SPMAP2L, SLC16A3, MC3R, DDIAS, TLE2, OR56A4, ST8SIA3, TAS2R4, SLX4, CYP3A7, GZF1, ANXA1, CCDC28A, MINDY1, XPC, CASR, METTL26, PTK2, C5AR2, CYTH4, GFRA3,
UBR4, ADGRA3, PHB2, RASA2, WIPF2, ZNF622, NDNF, CHRNA3, TBATA, CCDC83, ALDH1A3, HOGA1, PKD1L2, SMURF2, PGGHG, PAX5, SLC7A7, GLI1, TCP11L1, MED28, DNAJC6, DPT, ZNF879, ALX4, CERS2,
LRRC52, INTS12, CHRNA7, UCK1, LOC102723903, MYO15A, SPRYD3, TRIM24, CNTN1, CPM, OSR2, FGF4, CDKN1B, IL13RA2, TYW3, BEX4, CCDC78, GFRA1, ANKRD60, ENPP4, ULBP1, FGF3, FMO2, GREM1, SF3B2,
SYCE2, GPALPP1, CDH8, DUSP2, CEP70, SSR2, FHIP2A, NHLH1, RPS10, ASPA, NDUFA7, SEPTIN12, LEO1, IL7R, ST6GALNAC3, RNF222, ZBTB21, DDX11, ERO1A, NUS1, IFI35, VHL, PHF7, ARL10, TBC1D10C,
CBY3, ADGRV1, METTL15, GLRA2, ZNF667, ZNF804B, SCIN, WSCD1, YES1, MYD88, TMEM245, THOC5, GTPBP8, RTL6, DECR1, OR13J1, AP3B1, CLPTM1, DRAM1, CRACR2B, DPYSL5, HAPLN2, TMOD1, TUBA3E, RUFY2,
LIN9, HOXA6, PLCXD2, SYTL5, PAX3, MFSD12, ICAM1, IQCJ, OGFOD3, TOLLIP, KRT40, ENPP5, ZNF142, CFAP20DC, WDR75, ZNF691, ART5, ID1, AGGF1, PLCH1, ZBTB49, SMC2, CHRNA2, SUPT4H1, TMEM208,
PSAPL1, MAGEE2, DRAM2, FRMPD1, B3GALT1, SLAIN2, JAM3, ZSWIM7, CNGA1, OXLD1, TNIP3, ACTR5, SC5D, NTPCR, DARS1, GABBR1, ADPRM, BCS1L, VAX2, GPT2, ITPK1, C9orf40, CERS3, MYLK3, NCF4,
RAD51B, TONSL, SLC16A5, HGS, DPH2, STON2, CLPX, EPPIN, TOM1L1, PCDHB1, SULT2B1, NPBWR1, ASNSD1, HPX, TDRD7, ZNF513, LOC728637, DMAC2L, TSTD1, MAPK8IP1, ANXA4, OSBPL1A, EFCAB11, IQCB1, RAB34,
PRSS42P, CLINT1, ABCC12, DIP2B, PPY, IRGQ, PPP3R2, LRPAP1, UGT8, ANKRD6, PNMA5, ANXA9, GRTP1, TBC1D9B, SLC22A3, EFCAB5, HDAC10, TXN2, NSD2, GSX2, VPS35L, AGPAT4, GUCY2F, SRSF3, HTR1A,
APBA3, SNX25, MFSD6, KLRB1, CCDC97, USP53, TRMT10B, POLR3K, GRB10, RIC8A, HUS1, P2RY13, AP1S3, EQTN, MARS2, ZDHHC2, KICS2, NR2E3, PREP, IQUB, MUM1, ZNF585A, CCT7, TMEM260, ATP6V0E2,
ESD, SECISBP2L, CYBC1, CDK18, LXN, ACSL3, BABAM2, CYB561D2, PANK4, MEA1, POU2AF3, MPO, CFB, ATAD2, TFAP2C, OR2V2, GYS1, PIGY, RIDA

Low expression (504):
DRC5, ITPRIP, STPG3, FBXO46, GNG10, ZDHHC18, SLC10A5, TRAT1, LNX1, ATP10A, EPC2, IL18RAP, NEK3, HIF1AN, RGR, ATP6V1G3, SEPHS2, EIF2A, RIBC1, KLK10, BAG4, OAS3, INTS6, MOS, FAM107A,
MNMIP1, LCMT2, MAK16, SQOR, TXK, AP4S1, HABP2, RUNX1T1, RBM44, SPATA46, RBFOX1, BCL2L11, NOC4L, DNAAF5, CCDC57, INAVA, PPDPF, SLC9A3, IZUMO1R, CDKL3, CSTF1, MAPK15, SPOCK1, ADAMTS14, MRPL41,
MOB3C, RAPGEF6, OR51F2, MAP3K14, PLSCR4, HOMER3, MESP1, ADAM21, C9orf50, NDP, NASP, CENPK, ZNF608, TMEM273, ADORA1, SORBS1, CELF5, IQGAP3, PUS3, ZNF469, FIRRM, RPL7L1, MAFB, LACTB, GDPGP1,
ADAM18, FNDC3B, CFAP96, CA7, C1orf146, OR51D1, NHLRC3, VAMP7, TTC24, HIVEP3, PIEZO2, DNAH14, TRIM71, FOXR2, TBC1D2, KRT36, MTR, TBCCD1, SPP2, SLC17A5, PLEKHA4, PRKCD, LOC728763, HTRA1, ACTL7A,
XPA, RALY, OPRD1, ARL13B, SHBG, SELENBP1, YAE1, CA5B, FABP6, CRTC1, PSMD8, NEUROD4, TSLIG3A, APBA2, PRKD3, TRIP6, ERP27, SLC17A7, DUSP18, GM2A, GTF2A1, NINL, ZNF420, ARL13A, FAM131A,
GFY, MAPK14, OBP2B, SARS2, MPEG1, RASA3, KCNV1, NAB2, PIK3R1, IL23A, SHC4, CTU1, JMJD6, COX18, HSF1, ATP4B, CLPB, SCUBE1, HLF, PIM3, CTSW, KRT79, ZIC2, FRAT2, ADAM2,
MRGPRX3, REG1B, SOX30, ID2, TMEM131, BTBD2, JAZF1, CYP20A1, KRT34, ZNF426, C11orf68, LSR, ASGR2, FEZF2, ANKRD13C, NAT14, ORC4, HSD3B2, CLEC4G, PRR3, NFAM1, CKAP2, BHLHA9, KLHL31, MTMR12,
TMEM215, CSTPP1, CZIB, DDX3Y, TBXA2R, NLRP10, UNC13D, ATF1, PIGK, MEAF6, SSTR3, MDFIC, KCNMB1, KRTAP15-1, ALPL, PPP3CA, ECHDC2, GLMN, RTN4RL2, RAB19, TRIO, ISLR2, KLHL12, CDYL, TARDBP,
ZDHHC24, ARMC3, DRC9, ITGB1BP2, ADGRG7, GALR3, HARBI1, TOMM34, FURIN, SRSF9, FAM76B, CA11, TBC1D9, KRT27, GKN2, SACK1C, ARV1, RSPO4, MS4A2, C5AR1, METAP2, ACR, IQCC, CACNA1S, PROZ,
CCDC39, NFKBIZ, SLC41A1, CCDC121, LMNB1, CENPT, KCNK4, TBPL1, ROCK2, SPATA22, CHRNA10, PEBP4, COX7A1, DSCC1, RNF20, PRR29, CCHCR1, IL7, TTPA, TSACC, PPP2CA, CDH17, LY6D, CIC, XPO5,
SLC31A1, RETREG3, MSC, SMAD2, TMEM267, ARL5B, INTS7, FGF9, SLC10A3, HRH3, RFC5, GSTK1, PLPPR1, LGR4, CENPP, FCN1, WDR76, SDCBP2, KIF2B, SLC34A2, SEPTIN1, NPL, S100A13, SLC39A2, SACK1A,
ZNF287, GIT1, DDIT4, ADCY1, KDM7A, MRPL53, ADAMTS13, TMEM71, SEC24D, MLEC, ZCWPW1, ROR1, TP63, CLEC18B, REV1, SCNN1A, CYTH2, SH3BP5, CFAP157, CNEP1R1, CNFN, MYO18A, LIAT1, PGBD5, MAN2A1,
NFATC4, ARL14, COBLL1, TRMT13, ORC2, SLC10A7, FAM81A, PRKD2, SLC41A2, FXYD4, OTUB2, DNAH10, CDH12, GABRA5, C15orf40, UCMA, NAA20, RBM46, FAT1, ZNF770, TRAPPC1, FKBP5, EFCC1, NEURL3, SRA1,
KLF8, SH3TC1, TAF3, LAP3, VPS45, NPB, OPN1SW, MYH3, MAN2A2, SAMD8, CPA2, PTBP3, P2RY6, SEMA6B, SF3A3, ZSWIM8, SAMD7, ATP6V1D, SLC2A8, ABRAXAS1, ZNF580, PDE7B, ITPA, TXLNA, SSTR5,
MLLT10, ADGRB1, CLN6, VOPP1, HMX2, DHRS7B, FOXS1, ZFAND1, PRRG2, GPR39, IQCK, RPUSD1, PCDHGA4, SLAMF9, PLEC, SMYD4, TCOF1, DIXDC1, SNTB2, SPTBN4, TAX1BP1, EPC1, IFT43, FLVCR1, MYCL,
BFAR, HYCC1, RPL37, TESC, ZMYM1, VEGFC, SCAMP2, BRSK1, COL20A1, MPL, PEAK1, CALHM4, GSTM5, ERCC3, C7orf25, XYLT2, ADGRF2P, THYN1, RASL11B, SOCS6, TMEM80, SBSN, PRRG1, SRL, DNAAF3,
CHST15, ZC3H4, RASGRP4, FBXO16, ODAD2, KIF15, ISG20L2, PWWP2B, SLC33A2, KCNK18, DNAJC3, AHR, SCYL2, HAGH, DMXL1, BCL9L, ACBD5, PRELID3A, KCNS2, KLF12, CYB5D2, LCMT1, NUDT3, NCR1, PUDP,
ROBO3, KATNIP, LIMK1, RILP, ACSM3, JAGN1, JPH1, ANXA6, DHRS7, TBP, SAXO2, CITED2, FER1L5, FOXD1, CLDN6, CYP4A22, INPP1, SAFB2, ATP23, KRT39, STIM2, RNFT1, PABPC1, TNFRSF13B, LGALS4,
HCN1, WDHD1, ACP3, GBGT1, EPPIN-WFDC6, RAB5IF, UTS2B, SERPINB9, TMED6, STXBP5, RNF146, KHDRBS3, CPSF4, SORCS2, ASXL3, PLXND1, IRX6, GMPPB, LCN8, KLF10, GOLGA1, MIER2, IDE, PABIR1, OXR1,
ERMAP, NEU1, HBP1, FMN1, SP110, KCTD13, PGPEP1, LHX6, WBP11, POR, APOH, MYO7A, C3orf70, SLC25A45, ARL8B, MINDY3, CLMP, TWIST1, HERC3, PADI1, ZFP62, NAB1, MRC2, ADAMTS20, HPGDS,
NAAA, RAPGEFL1, GZMA, STAC
